Organism: Xenopus tropicalis
Source: Gene Ontology annotations
Aspect: biological process
Evidence codes: IEA electronic annotation

Genes annotated directly (1):
- lamtor2 (late endosomal/lysosomal adaptor, MAPK and MTOR activator 2): acts upstream of or within, IEA

Further genes annotated to more specific terms (5):
dusp3 itgb1bp1 limch1 macf1 thy1

GO term: regulation of cell-substrate junction organization
Any process that modulates the frequency, rate or extent of cell-substrate junction organization.
Identifier: GO:0150116
Parent terms: is a regulation of cellular component organization
Regulates: regulates cell-substrate junction organization
Child terms with annotated genes: regulation of cell-substrate junction assembly (5); positive regulation of cell-substrate junction organization (1); negative regulation of cell-substrate junction organization (1)
